Disease: temporal lobe epilepsy
Species: Saccharomyces cerevisiae S288C
Database: Alliance of Genome Resources disease annotations
Description: A focal epilepsy that is characterized by recurrent, unprovoked focal seizures that originate in the temporal lobe of the brain and last about one or two minutes.
Identifier: DOID:3328
Synonyms: childhood benign psychomotor epilepsy; familial temporal epilepsy; familial temporal lobe epilepsy; lateral temporal epilepsy; temporal lobe epilepsies; TLE
Parent terms: is a focal epilepsy
Child terms with annotated genes: familial temporal lobe epilepsy 3 (1); familial temporal lobe epilepsy 5 (1)
Evidence codes: IEA electronic annotation

Associated genes (20):
- GDH1 (glutamate dehydrogenase (NADP(+)) GDH1): marker via orthology, IEA based on Glud1 (Rno)
- ADO1 (adenosine kinase): marker via orthology, IEA based on ADK (Hsa), Adk (Rno)
- GDH3 (glutamate dehydrogenase (NADP(+)) GDH3): marker via orthology, IEA based on Glud1 (Rno)
- ABP1 (Abp1p): marker via orthology, IEA based on Dbn1 (Rno)
- TOR2 (phosphatidylinositol kinase-related protein kinase TOR2): implicated via orthology, IEA based on Mtor (Rno)
- AQY1 (Aqy1p): implicated via orthology, IEA based on AQP4 (Hsa)
- CDC42 (Rho family GTPase CDC42): marker via orthology, IEA based on Cdc42 (Rno)
- TOR1 (phosphatidylinositol kinase-related protein kinase TOR1): implicated via orthology, IEA based on Mtor (Rno)
- ACT1 (actin): marker via orthology, IEA based on Actb (Rno)
- AVT1 (Avt1p): implicated via orthology, IEA based on Slc32a1 (Mmu)
- GLN1 (glutamate--ammonia ligase): marker via orthology, IEA based on GLUL (Hsa) | implicated via orthology, IEA based on Glul (Mmu), Glul (Rno)
- RPD3 (histone deacetylase RPD3): marker via orthology, IEA based on HDAC2 (Hsa)
- SEC18 (AAA family ATPase SEC18): marker via orthology, IEA based on Nsf (Rno)
- YPL088W (aldo-keto reductase superfamily protein): implicated via orthology, IEA based on KCNAB1 (Hsa)
- STE6 (ATP-binding cassette a-factor transporter STE6): implicated via orthology, IEA based on Abcb1b (Rno)
- POR2 (putative porin POR2): marker via orthology, IEA based on Vdac2 (Rno)
- ADK1 (adenylate kinase ADK1): marker via orthology, IEA based on Ak2 (Rno)
- SEC17 (alpha-soluble NSF attachment protein SEC17): marker via orthology, IEA based on NAPA (Hsa)
- PTP3 (tyrosine protein phosphatase PTP3): marker via orthology, IEA based on Ptprz1 (Rno)
- LTE1 (mitotic regulator LTE1): marker via orthology, IEA based on RASGRF1 (Hsa)

Further genes annotated to more specific terms (1):
- ECM14 (putative metallocarboxypeptidase)
